Organism: Homo sapiens
Source: Human Phenotype Ontology gene annotations

Genes with this phenotype in their diseases (299):
- ORC6: Meier-Gorlin syndrome 3 (OMIM:613803)
- KIAA0586: short-rib thoracic dysplasia 14 with polydactyly (OMIM:616546, 1/3)
- CPE: BDV syndrome (OMIM:619326, 1/2)
- PSMD12: Stankiewicz-Isidor syndrome (OMIM:617516, 2/4)
- UBR7 (ubiquitin protein ligase E3 component n-recognin 7): Li-Campeau syndrome (OMIM:619189, 1/6)
- GRIN1: Early infantile developmental and epileptic encephalopathy (ORPHA:1934, very rare)
- FAM111A: osteocraniostenosis (OMIM:602361, 3/5)
- SLC29A3: H syndrome (OMIM:602782, 6/12); H syndrome (ORPHA:168569, occasional)
- CAMK2A (calcium/calmodulin dependent protein kinase II alpha): intellectual developmental disorder, autosomal dominant 53 (OMIM:617798, 1/14)
- PWRN1: Prader-Willi syndrome (OMIM:176270, frequent)
- SEMA3E (semaphorin 3E): CHARGE syndrome (ORPHA:138, very frequent); hypogonadotropic hypogonadism 7 with or without anosmia (OMIM:146110, 1/1)
- DDX6: intellectual developmental disorder with impaired language and dysmorphic facies (OMIM:618653, 1/2)
- DVL3: autosomal dominant Robinow syndrome 3 (OMIM:616894, 1/1)
- CEP41: Joubert syndrome 15 (OMIM:614464)
- PROKR2: hypogonadotropic hypogonadism 3 with or without anosmia (OMIM:244200); hypogonadotropic hypogonadism 7 with or without anosmia (OMIM:146110, 1/1); Kallmann syndrome (ORPHA:478, very frequent); 1 more
- ARX: X-linked lissencephaly with abnormal genitalia (OMIM:300215); Early infantile developmental and epileptic encephalopathy (ORPHA:1934, very rare); developmental and epileptic encephalopathy, 1 (OMIM:308350, 2/4)
- KLHL41: Severe congenital nemaline myopathy (ORPHA:171430, occasional)
- SPRY4: hypogonadotropic hypogonadism 7 with or without anosmia (OMIM:146110, 1/1); Kallmann syndrome (ORPHA:478, very frequent); Normosmic congenital hypogonadotropic hypogonadism (ORPHA:432, very frequent)
- RAB18: Warburg micro syndrome 3 (OMIM:614222, 2/4)
- SNORD116-1: Prader-Willi syndrome (OMIM:176270, frequent)
- FEZF1: hypogonadotropic hypogonadism 7 with or without anosmia (OMIM:146110, 1/1); hypogonadotropic hypogonadism 22 with or without anosmia (OMIM:616030, 3/3); Kallmann syndrome (ORPHA:478, very frequent)
- RAB3GAP2: Martsolf syndrome 1 (OMIM:212720, 1/1); Warburg micro syndrome 2 (OMIM:614225)
- IFIH1: Aicardi-Goutières syndrome (ORPHA:51, occasional)
- STT3A (STT3 oligosaccharyltransferase complex catalytic subunit A): STT3A-CDG (ORPHA:370921, frequent)
- XRCC4: short stature, microcephaly, and endocrine dysfunction (OMIM:616541)
- TCF4: Pitt-Hopkins syndrome (OMIM:610954, 1/4); Pitt-Hopkins syndrome (ORPHA:2896, occasional)
- SRRM2: intellectual developmental disorder, autosomal dominant 72 (OMIM:620439, 1/4)
- KLF1: anemia, congenital dyserythropoietic, type IVa (OMIM:613673, 1/2)
- PRDM13: cerebellar dysfunction, impaired intellectual development, and hypogonadotropic hypogonadism (OMIM:619761, 2/2)
- COX7B: linear skin defects with multiple congenital anomalies 1 (OMIM:309801)
- UBR1: Johanson-Blizzard syndrome (OMIM:243800)
- CACNA1E: Early infantile developmental and epileptic encephalopathy (ORPHA:1934, very rare)
- HYAL2: Muggenthaler-Chowdhury-Chioza syndrome (OMIM:621063, 1/1)
- KISS1: hypogonadotropic hypogonadism 7 with or without anosmia (OMIM:146110, 1/1); Normosmic congenital hypogonadotropic hypogonadism (ORPHA:432, very frequent)
- WNT5A: autosomal dominant Robinow syndrome 1 (OMIM:180700)
- SMO: congenital hypothalamic hamartoma syndrome (OMIM:241800)
- LHB: hypogonadotropic hypogonadism 23 with or without anosmia (OMIM:228300)
- SCN1B: Early infantile developmental and epileptic encephalopathy (ORPHA:1934, very rare)
- DONSON (DNA replication fork stabilization factor DONSON): Meier-Gorlin syndrome 10 (OMIM:621528, 1/1)
- TRIM8: Early infantile developmental and epileptic encephalopathy (ORPHA:1934, very rare)
- TRPM3: neurodevelopmental disorder with hypotonia, dysmorphic facies, and skeletal anomalies, with or without seizures (OMIM:620224, 1/8)
- DPYSL5: Ritscher-Schinzel syndrome 4 (OMIM:619435, 2/3)
- TBX3: ulnar-mammary syndrome (OMIM:181450, 2/2)
- GNRHR: hypogonadotropic hypogonadism 7 with or without anosmia (OMIM:146110, 1/1); Normosmic congenital hypogonadotropic hypogonadism (ORPHA:432, very frequent)
- BUB1B: mosaic variegated aneuploidy syndrome 1 (OMIM:257300)
- LZTFL1: Bardet-Biedl syndrome 17 (OMIM:615994, 2/2)
- PIGA: multiple congenital anomalies-hypotonia-seizures syndrome 2 (OMIM:300868)
- NPAP1: Prader-Willi syndrome (OMIM:176270, frequent)
- CDC45: Meier-Gorlin syndrome 7 (OMIM:617063, 1/7)
- OPHN1: intellectual developmental disorder, X-linked, syndromic, Billuart type (OMIM:300486)
- LAMA5: bent bone dysplasia syndrome 2 (OMIM:620076, 1/1)
- MYT1L (myelin transcription factor 1 like): MYT1L-related developmental delay-intellectual disability-obesity syndrome (ORPHA:647799, very rare)
- FAT4: van Maldergem syndrome 2 (OMIM:615546, 1/1)
- PTPN11: LEOPARD syndrome 1 (OMIM:151100)
- FKRP: Congenital muscular dystrophy with intellectual disability (ORPHA:370968, occasional)
- PIGQ: Early infantile developmental and epileptic encephalopathy (ORPHA:1934, very rare)
- DOT1L: Nil-Deshwar neurodevelopmental syndrome (OMIM:621265, 1/5)
- COG5: COG5-CDG (ORPHA:263487, occasional)
- GRIA3: X-linked intellectual disability due to GRIA3 mutations (ORPHA:364028, occasional)
- CDKN1C: IMAGe syndrome (OMIM:614732)
- EXT2: Potocki-Shaffer syndrome (ORPHA:52022, frequent)
- NDUFB11: linear skin defects with multiple congenital anomalies 1 (OMIM:309801)
- SETBP1: Schinzel-Giedion midface retraction syndrome (OMIM:269150); Schinzel-Giedion syndrome (ORPHA:798, very rare)
- ERCC6: Cockayne syndrome type 2 (OMIM:133540, 2/2)
- HSD3B2: congenital adrenal hyperplasia due to 3-beta-hydroxysteroid dehydrogenase deficiency (OMIM:201810, 1/4)
- H4C9: Tessadori-Van Haaften neurodevelopmental syndrome 4 (OMIM:619951, 1/1)
- DHCR7: Smith-Lemli-Opitz syndrome (OMIM:270400)
- HUWE1: intellectual developmental disorder, X-linked, syndromic, Turner type (OMIM:309590)
- STXBP1: 9q33.3q34.11 microdeletion syndrome (ORPHA:495818, occasional)
- SNHG14: Prader-Willi syndrome (OMIM:176270, frequent)
- TOP2B: B-cell immunodeficiency, distal limb anomalies, and urogenital malformations (OMIM:609296, 1/1)
- TACR3 (tachykinin receptor 3): hypogonadotropic hypogonadism 11 with or without anosmia (OMIM:614840); hypogonadotropic hypogonadism 7 with or without anosmia (OMIM:146110, 1/1); Kallmann syndrome (ORPHA:478, very frequent); 1 more
- EIF2S3 (eukaryotic translation initiation factor 2 subunit gamma): MEHMO syndrome (ORPHA:85282, very frequent); MEHMO syndrome (OMIM:300148)
- CDC42BPB (CDC42 binding protein kinase beta): Chilton-Okur-Chung neurodevelopmental syndrome (OMIM:619841, 2/12)
- ALMS1: Alström syndrome (ORPHA:64, occasional)
- RSPO2: tetraamelia syndrome 2 (OMIM:618021, 1/3)
- HID1: developmental and epileptic encephalopathy 105 with hypopituitarism (OMIM:619983, 2/3)
- FANCL: Fanconi anemia complementation group L (OMIM:614083, 1/1)
- WT1: 46,XY partial gonadal dysgenesis (ORPHA:251510, very frequent)
- ARMC9: Joubert syndrome 30 (OMIM:617622, 1/6)
- SRY: 46,XY partial gonadal dysgenesis (ORPHA:251510, very frequent); 45,X/46,XY mixed gonadal dysgenesis (ORPHA:1772, frequent)
- SATB2: SATB2-associated syndrome due to a chromosomal rearrangement (ORPHA:251028, occasional)
- OTUD5: multiple congenital anomalies-neurodevelopmental syndrome, X-linked (OMIM:301056, 5/10)
- DHDDS: retinitis pigmentosa 59 (OMIM:613861); (OMIM:621567, 1/1)
- SIK1: Early infantile developmental and epileptic encephalopathy (ORPHA:1934, very rare)
- KLHL15: intellectual developmental disorder, X-linked 103 (OMIM:300982, 1/1)
- PRKDC: severe combined immunodeficiency due to DNA-PKcs deficiency (OMIM:615966, occasional)
- BBS5: Bardet-Biedl syndrome 5 (OMIM:615983, 2/2)
- LSS: alopecia-intellectual disability syndrome 4 (OMIM:618840, 1/6)
- GNAO1: Early infantile developmental and epileptic encephalopathy (ORPHA:1934, very rare)
- CUL4B: intellectual developmental disorder, X-linked, syndromic, Cabezas type (OMIM:300354)
- RNF113A: trichothiodystrophy 5, nonphotosensitive (OMIM:300953, 2/2)
- HNRNPR: neurodevelopmental disorder with dysmorphic facies and skeletal and brain abnormalities (OMIM:620073, 1/2)
- SMCHD1: arhinia, choanal atresia, and microphthalmia (OMIM:603457)
- AHDC1: AHDC1-related intellectual disability - obstructive sleep apnea - mild dysmorphism syndrome (OMIM:615829, 1/2)
- ADAT3 (adenosine deaminase tRNA specific 3): Intellectual disability-strabismus syndrome (ORPHA:363528, occasional)
- POMT2: Congenital muscular dystrophy with intellectual disability (ORPHA:370968, occasional); muscular dystrophy-dystroglycanopathy (congenital with impaired intellectual development), type B, 2 (OMIM:613156)
- LEP: obesity due to congenital leptin deficiency (OMIM:614962)
- RNU7-1: Aicardi-Goutières syndrome (ORPHA:51, occasional); Aicardi-Goutieres syndrome 9 (OMIM:619487, 1/16)
- RYR1: Congenital multicore myopathy with external ophthalmoplegia (ORPHA:98905, occasional)
- NDNF: Kallmann syndrome (ORPHA:478, very frequent); hypogonadotropic hypogonadism 25 with anosmia (OMIM:618841, 3/3)
- USP7: Hao-Fountain syndrome due to USP7 mutation (OMIM:616863); Hao-Fountain syndrome due to 16p13.2 microdeletion (ORPHA:500055, occasional)
- BLTP1: Alkuraya-Kucinskas syndrome (OMIM:617822)
- UBE2A: X-linked intellectual disability, Nascimento type (ORPHA:163956, frequent); intellectual developmental disorder, X-linked, syndromic, Nascimento type (OMIM:300860, 7/8)
- MAGEL2 (MAGE family member L2): Prader-Willi syndrome (OMIM:176270, frequent); Schaaf-Yang syndrome (ORPHA:398069, occasional); Schaaf-Yang syndrome (OMIM:615547)
- PSMC1: neurodevelopmental disorder with poor growth, spastic tetraplegia, and hearing loss (OMIM:620071, 3/3)
- ELN: Williams-Beuren syndrome (OMIM:194050, occasional)
- ACTA1: Severe congenital nemaline myopathy (ORPHA:171430, occasional)
- DHX37: 46,XY partial gonadal dysgenesis (ORPHA:251510, very frequent)
- FGF8: hypogonadotropic hypogonadism 7 with or without anosmia (OMIM:146110, 1/1); Kallmann syndrome (ORPHA:478, very frequent); Normosmic congenital hypogonadotropic hypogonadism (ORPHA:432, very frequent); 1 more
- EBF3 (EBF transcription factor 3): hypotonia, ataxia, and delayed development syndrome (OMIM:617330, 1/1)
- WDR11 (WD repeat domain 11): hypogonadotropic hypogonadism 7 with or without anosmia (OMIM:146110, 1/1); Kallmann syndrome (ORPHA:478, very frequent); Normosmic congenital hypogonadotropic hypogonadism (ORPHA:432, very frequent)
- SRD5A2: 46,XY disorder of sex development due to 5-alpha-reductase 2 deficiency (OMIM:264600)
- POLE: intrauterine growth retardation, metaphyseal dysplasia, adrenal hypoplasia congenita, genital anomalies, and immunodeficiency (OMIM:618336, very rare)
- NR5A1: 46,XY partial gonadal dysgenesis (ORPHA:251510, very frequent); 46,XX sex reversal 4 (OMIM:617480, 1/6)
- NSMF: hypogonadotropic hypogonadism 9 with or without anosmia (OMIM:614838); hypogonadotropic hypogonadism 7 with or without anosmia (OMIM:146110, 1/1); Normosmic congenital hypogonadotropic hypogonadism (ORPHA:432, very frequent)
- KIAA0753: short-rib thoracic dysplasia 21 without polydactyly (OMIM:619479, 1/4)
- ZFPM2: 46,XY partial gonadal dysgenesis (ORPHA:251510, very frequent)
- VAMP7 (vesicle associated membrane protein 7): 46,XY partial gonadal dysgenesis (ORPHA:251510, very frequent)
- CDH11: Branchioskeletogenital syndrome (ORPHA:1299, very frequent)
- SLC32A1: Early infantile developmental and epileptic encephalopathy (ORPHA:1934, very rare)
- SCN2A: Early infantile developmental and epileptic encephalopathy (ORPHA:1934, very rare)
- ADAR: Aicardi-Goutières syndrome (ORPHA:51, occasional)
- ATP6V1A: autosomal recessive cutis laxa type 2D (OMIM:617403, 1/3)
- FANCD2: Fanconi anemia complementation group D2 (OMIM:227646, 2/17)
- MEGF8: MEGF8-related Carpenter syndrome (OMIM:614976, 1/4)
- FBXO22: Tayoun-Maawali syndrome (OMIM:621184, 3/4)
- TBL1XR1: Pierpont syndrome (OMIM:602342, occasional)
- SAMHD1: Aicardi-Goutières syndrome (ORPHA:51, occasional)
- FGF17: hypogonadotropic hypogonadism 7 with or without anosmia (OMIM:146110, 1/1); Kallmann syndrome (ORPHA:478, very frequent); Normosmic congenital hypogonadotropic hypogonadism (ORPHA:432, very frequent)
- MKRN3: Prader-Willi syndrome (OMIM:176270, frequent)
- NEB: Severe congenital nemaline myopathy (ORPHA:171430, occasional)
- CENPT: short stature and microcephaly with genital anomalies (OMIM:618702, 1/1)
- YWHAZ: Popov-Chang syndrome (OMIM:618428, 1/1)
- DTYMK: neurodegeneration, childhood-onset, with progressive microcephaly (OMIM:619847, 1/2)
- LIG4: DNA ligase IV deficiency (OMIM:606593, 1/1)
- STT3B: STT3B-congenital disorder of glycosylation (OMIM:615597, 1/1); STT3B-CDG (ORPHA:370924, frequent)
- PBX1: congenital anomalies of kidney and urinary tract syndrome with or without hearing loss, abnormal ears, or developmental delay (OMIM:617641)
- DUSP6: hypogonadotropic hypogonadism 7 with or without anosmia (OMIM:146110, 1/1); Kallmann syndrome (ORPHA:478, very frequent); Normosmic congenital hypogonadotropic hypogonadism (ORPHA:432, very frequent)
- TCF12: hypogonadotropic hypogonadism 26 with or without anosmia (OMIM:619718, 11/12)
- ATRX: intellectual disability-hypotonic facies syndrome, X-linked, 1 (OMIM:309580); alpha-thalassemia/impaired intellectual development syndrome, X-linked (OMIM:301040)
- MBD5 (methyl-CpG binding domain protein 5): intellectual developmental disorder, autosomal dominant 1 (OMIM:156200, 1/2)
- CHD4: Sifrim-Hitz-Weiss syndrome (OMIM:617159, 3/3)
- GLYCTK: D-glyceric aciduria (OMIM:220120, 1/3)
- ALKBH8 (alkB homolog 8, tRNA methyltransferase): intellectual developmental disorder, autosomal recessive 71 (OMIM:618504, 1/6)
- NR0B1: 46,XY partial gonadal dysgenesis (ORPHA:251510, very frequent)
- TP63: ectrodactyly, ectodermal dysplasia, and cleft lip-palate syndrome 3 (OMIM:604292); ankyloblepharon-ectodermal defects-cleft lip/palate syndrome (OMIM:106260)
- ROR2: autosomal recessive Robinow syndrome (OMIM:268310, 12/12); brachydactyly type B1 (OMIM:113000)
- MID1: X-linked Opitz G/BBB syndrome (OMIM:300000, 1/7)
- HS6ST1: hypogonadotropic hypogonadism 7 with or without anosmia (OMIM:146110, 1/1); hypogonadotropic hypogonadism 15 with or without anosmia (OMIM:614880); Kallmann syndrome (ORPHA:478, very frequent); 1 more
- ACTB: Baraitser-Winter syndrome 1 (OMIM:243310)
- GNB2: neurodevelopmental disorder with hypotonia and dysmorphic facies (OMIM:619503, 1/12)
- PNPLA6: Oliver-McFarlane syndrome (OMIM:275400, 4/5); Trichomegaly-retina pigmentary degeneration-dwarfism syndrome (ORPHA:3363, occasional); Laurence-Moon syndrome (OMIM:245800)
- SLC25A22: Early infantile developmental and epileptic encephalopathy (ORPHA:1934, very rare)
- CASK: Early infantile developmental and epileptic encephalopathy (ORPHA:1934, very rare)
- RHOBTB2: Early infantile developmental and epileptic encephalopathy (ORPHA:1934, very rare)
- HOXA13 (homeobox A13): hand-foot-genital syndrome (OMIM:140000)
- TOE1: pontocerebellar hypoplasia type 7 (OMIM:614969, 4/8); Pontocerebellar hypoplasia type 7 (ORPHA:284339, occasional)
- KDM6A: Kabuki syndrome 1 (OMIM:147920)
- EHMT1: Kleefstra syndrome 1 (OMIM:610253, frequent)
- SRA1: hypogonadotropic hypogonadism 7 with or without anosmia (OMIM:146110, 1/1)
- MTM1: X-linked myotubular myopathy-abnormal genitalia syndrome (ORPHA:456328, frequent)
- LMX1B: 9q33.3q34.11 microdeletion syndrome (ORPHA:495818, occasional)
- SIX6 (SIX homeobox 6): anophthalmia/microphthalmia-esophageal atresia syndrome (OMIM:206900)
- SIM1: SIM1-related Prader-Willi-like syndrome (ORPHA:398079, occasional)
- IL17RD: Kallmann syndrome (ORPHA:478, very frequent)
- KISS1R: hypogonadotropic hypogonadism 8 with or without anosmia (OMIM:614837); hypogonadotropic hypogonadism 7 with or without anosmia (OMIM:146110, 1/1); Normosmic congenital hypogonadotropic hypogonadism (ORPHA:432, very frequent)
- BBS1: Bardet-Biedl syndrome 1 (OMIM:209900)
- VAC14: Yunis-Varon syndrome (ORPHA:3472, frequent)
- UBA1: infantile-onset X-linked spinal muscular atrophy (OMIM:301830)
- TBC1D20: Warburg micro syndrome 4 (OMIM:615663, 2/2)
- SPTBN1: developmental delay, impaired speech, and behavioral abnormalities (OMIM:619475, 1/29)
- LMOD3 (leiomodin 3): Severe congenital nemaline myopathy (ORPHA:171430, occasional)
- DVL1 (dishevelled segment polarity protein 1): autosomal dominant Robinow syndrome 2 (OMIM:616331, 6/6); autosomal dominant Robinow syndrome 1 (OMIM:180700)
- DHODH: postaxial acrofacial dysostosis (OMIM:263750)
- HCCS: linear skin defects with multiple congenital anomalies 1 (OMIM:309801)
- FANCB: Fanconi anemia complementation group B (OMIM:300514, 2/6)
- DYRK1A: Intellectual disability syndrome due to a DYRK1A point mutation (ORPHA:464311, very rare); DYRK1A-related intellectual disability syndrome due to 21q22.13q22.2 microdeletion (ORPHA:268261, very rare)
- PROK2: hypogonadotropic hypogonadism 7 with or without anosmia (OMIM:146110, 1/1); Kallmann syndrome (ORPHA:478, very frequent); Normosmic congenital hypogonadotropic hypogonadism (ORPHA:432, very frequent); 1 more
- FRAS1: Fraser syndrome 1 (OMIM:219000)
- HDAC8: Cornelia de Lange syndrome 5 (OMIM:300882)
- FGFR1: hypogonadotropic hypogonadism 7 with or without anosmia (OMIM:146110, 1/1); Kallmann syndrome (ORPHA:478, very frequent); Normosmic congenital hypogonadotropic hypogonadism (ORPHA:432, very frequent); 2 more
- ERCC8: Cockayne syndrome type 1 (OMIM:216400)
- TBCE: hypoparathyroidism-retardation-dysmorphism syndrome (OMIM:241410)
- CDKL5: Early infantile developmental and epileptic encephalopathy (ORPHA:1934, very rare)
- LSM11: Aicardi-Goutières syndrome (ORPHA:51, occasional)
- MLXIPL: Williams-Beuren syndrome (OMIM:194050, occasional)
- GLI2: holoprosencephaly 9 (OMIM:610829); postaxial polydactyly-anterior pituitary anomalies-facial dysmorphism syndrome (OMIM:615849)
- SGPL1 (sphingosine-1-phosphate lyase 1): nephrotic syndrome 14 (OMIM:617575)
- DCC: Kallmann syndrome (ORPHA:478, very frequent)
- COLEC10: 3MC syndrome 3 (OMIM:248340, 1/3)
- BBS2: Bardet-Biedl syndrome 2 (OMIM:615981, 1/1)
- WWOX: 46,XY partial gonadal dysgenesis (ORPHA:251510, very frequent)
- RNU4ATAC: microcephalic osteodysplastic primordial dwarfism type I (OMIM:210710)
- PWAR1: Prader-Willi syndrome (OMIM:176270, frequent)
- GATA4: 46,XY partial gonadal dysgenesis (ORPHA:251510, very frequent)
- KCNA1 (potassium voltage-gated channel subfamily A member 1): Early infantile developmental and epileptic encephalopathy (ORPHA:1934, very rare)
- TAPT1: complex lethal osteochondrodysplasia (OMIM:616897)
- CDC6: Meier-Gorlin syndrome 5 (OMIM:613805, 1/1)
- SGSM3: autosomal recessive intellectual developmental disorder 84 (OMIM:620401, 1/1)
- THOC6: THOC6-related developmental delay-microcephaly-facial dysmorphism syndrome (ORPHA:363444, occasional)
- FZD2: autosomal dominant omodysplasia (OMIM:164745)
- THOC2: X-linked intellectual disability-short stature-overweight syndrome (ORPHA:457240, occasional)
- EMX2: Kallmann syndrome (ORPHA:478, very frequent); Normosmic congenital hypogonadotropic hypogonadism (ORPHA:432, very frequent)
- LARGE1: Congenital muscular dystrophy with intellectual disability (ORPHA:370968, occasional)
- HERC2: Prader-Willi syndrome (OMIM:176270, frequent)
- DCAF17: Woodhouse-Sakati syndrome (ORPHA:3464, very frequent); Woodhouse-Sakati syndrome (OMIM:241080, 1/3)
- RNASEH2B: Aicardi-Goutières syndrome (ORPHA:51, occasional)
- MKRN3-AS1: Prader-Willi syndrome (OMIM:176270, frequent)
- MED12: blepharophimosis - intellectual disability syndrome, MKB type (OMIM:300895, 2/5)
- PHF21A: Potocki-Shaffer syndrome (ORPHA:52022, frequent)
- ZSCAN10: otofacial neurodevelopmental syndrome (OMIM:620910, 2/3)
- DNA2: Rothmund-Thomson syndrome type 4 (OMIM:620819, 4/4)
- GNRH1: hypogonadotropic hypogonadism 12 with or without anosmia (OMIM:614841); hypogonadotropic hypogonadism 7 with or without anosmia (OMIM:146110, 1/1); Normosmic congenital hypogonadotropic hypogonadism (ORPHA:432, very frequent)
- CTU2: microcephaly, facial dysmorphism, renal agenesis, and ambiguous genitalia syndrome (OMIM:618142, 1/3)
- PIGP: Early infantile developmental and epileptic encephalopathy (ORPHA:1934, very rare)
- CHD7: CHARGE syndrome (ORPHA:138, very frequent); hypogonadotropic hypogonadism 7 with or without anosmia (OMIM:146110, 1/1); CHARGE syndrome (OMIM:214800, 2/3); 2 more
- AR: Partial androgen insensitivity syndrome (ORPHA:90797, occasional); partial androgen insensitivity syndrome (OMIM:312300); Non-syndromic posterior hypospadias (ORPHA:95706, occasional)
- ARL6: Bardet-Biedl syndrome 1 (OMIM:209900)
- TAC3 (tachykinin precursor 3): hypogonadotropic hypogonadism 7 with or without anosmia (OMIM:146110, 1/1); Normosmic congenital hypogonadotropic hypogonadism (ORPHA:432, very frequent)
- SOX9: 46,XY partial gonadal dysgenesis (ORPHA:251510, very frequent); 46,XY sex reversal 10 (OMIM:616425); 46,XX sex reversal 2 (OMIM:278850)
- ALG12: ALG12-congenital disorder of glycosylation (OMIM:607143, 1/1); ALG12-CDG (ORPHA:79324, occasional)
- MCTP2: Distal deletion 15q syndrome (ORPHA:1596, frequent)
- PPP1R12A: genitourinary and/or brain malformation syndrome (OMIM:618820, 1/4)
- ANOS1: hypogonadotropic hypogonadism 7 with or without anosmia (OMIM:146110, 1/1); hypogonadotropic hypogonadism 1 with or without anosmia (OMIM:308700, 2/2); Kallmann syndrome (ORPHA:478, very frequent)
- ATAD3A: pontocerebellar hypoplasia, hypotonia, and respiratory insufficiency syndrome, neonatal lethal (OMIM:618810)
- CYB5A: 46,XY difference of sex development due to isolated 17,20-lyase deficiency (ORPHA:90796, very frequent); methemoglobinemia type 4 (OMIM:250790)
- SOX2: anophthalmia/microphthalmia-esophageal atresia syndrome (OMIM:206900)
- ZEB2: Mowat-Wilson syndrome due to a ZEB2 point mutation (ORPHA:261552, very rare); Mowat-Wilson syndrome due to monosomy 2q22 (ORPHA:261537, very rare)
- MADD (MAP kinase activating death domain): deeah syndrome (OMIM:619004, 4/5); neurodevelopmental disorder with dysmorphic facies, impaired speech, and hypotonia (OMIM:619005, 2/7)
- ZPR1: growth restriction, hypoplastic kidneys, alopecia, and distinctive facies (OMIM:619321, 1/1)
- DMXL2: Early infantile developmental and epileptic encephalopathy (ORPHA:1934, very rare)
- ECE1: Hirschsprung disease, cardiac defects, and autonomic dysfunction (OMIM:613870, 1/1)
- NHLH2: Normosmic congenital hypogonadotropic hypogonadism (ORPHA:432, very frequent)
- HERC1: Megalencephaly-severe kyphoscoliosis-overgrowth syndrome (ORPHA:457359, occasional)
- INTU: short-rib thoracic dysplasia 20 with polydactyly (OMIM:617925, 1/1); orofaciodigital syndrome 17 (OMIM:617926, 1/1)
- AXL: hypogonadotropic hypogonadism 7 with or without anosmia (OMIM:146110, 1/1)
- GRM7: Early infantile developmental and epileptic encephalopathy (ORPHA:1934, very rare)
- POGZ: intellectual disability-microcephaly-strabismus-behavioral abnormalities syndrome (OMIM:616364, 2/8)
- SOX10: hypogonadotropic hypogonadism 7 with or without anosmia (OMIM:146110, 1/1); Kallmann syndrome (ORPHA:478, very frequent)
- UBR5: neurodevelopmental disorder with speech delay and behavioral abnormalities (OMIM:621372, 2/2)
- C2CD3: orofaciodigital syndrome type 14 (OMIM:615948, 2/2)
- MAMLD1 (mastermind like domain containing 1): X-linked myotubular myopathy-abnormal genitalia syndrome (ORPHA:456328, frequent); Non-syndromic posterior hypospadias (ORPHA:95706, occasional)
- DYNC2H1: asphyxiating thoracic dystrophy 3 (OMIM:613091, occasional)
- RIPK4: Bartsocas-Papas syndrome 1 (OMIM:263650, 1/1)
- GLI3: Pallister-Hall syndrome (ORPHA:672, occasional); Pallister-Hall syndrome (OMIM:146510)
- RNASEH2C: Aicardi-Goutières syndrome (ORPHA:51, occasional)
- GMPPB: Congenital muscular dystrophy with intellectual disability (ORPHA:370968, occasional)
- TOGARAM1: Joubert syndrome 37 (OMIM:619185, 1/4)
- IFT172: Bardet-Biedl syndrome 20 (OMIM:619471, 1/2)
- KLHL40: Severe congenital nemaline myopathy (ORPHA:171430, occasional)
- LMNB2: microcephaly 27, primary, autosomal dominant (OMIM:619180, 1/3)
- CCDC141: hypogonadotropic hypogonadism 7 with or without anosmia (OMIM:146110, 1/1); Kallmann syndrome (ORPHA:478, very frequent)
- JKAMP: neurodevelopmental disorder with seizures and impaired intellectual and language development (OMIM:621533, 1/1)
- ARCN1: short stature, rhizomelic, with microcephaly, micrognathia, and developmental delay (OMIM:617164, 1/2)
- NEK1: short-rib thoracic dysplasia 6 with or without polydactyly (OMIM:263520, occasional)
- OTX2: syndromic microphthalmia type 5 (OMIM:610125, 1/1)
- LGI1: Early infantile developmental and epileptic encephalopathy (ORPHA:1934, very rare)
- FIG4: Yunis-Varon syndrome (ORPHA:3472, frequent); Yunis-Varon syndrome (OMIM:216340)
- ORC1: Meier-Gorlin syndrome 1 (OMIM:224690, 1/3)
- KAT6B: genitopatellar syndrome (OMIM:606170)
- B4GAT1: muscular dystrophy-dystroglycanopathy (congenital with brain and eye anomalies), type A13 (OMIM:615287)
- SLC25A24: Fontaine progeroid syndrome (OMIM:612289)
- FILIP1: neuromuscular disorder, congenital, with dysmorphic facies (OMIM:620775, 1/3)
- INPP5E: MORM syndrome (ORPHA:75858, very frequent); MORM syndrome (OMIM:610156)
- RLIM: intellectual disability, X-linked 61 (OMIM:300978)
- PNKP: Early infantile developmental and epileptic encephalopathy (ORPHA:1934, very rare)
- MYRF: cardiac-urogenital syndrome (OMIM:618280, 1/2)
- KDM5C: intellectual developmental disorder, X-linked, syndromic, Claes-Jensen type (OMIM:300534, 1/20)
- NEUROD2: Early infantile developmental and epileptic encephalopathy (ORPHA:1934, very rare)
- CCDC28B: Bardet-Biedl syndrome 1 (OMIM:209900)
- PIEZO2 (piezo type mechanosensitive ion channel component 2): Marden-Walker syndrome (OMIM:248700)
- MAP3K1: 46,XY partial gonadal dysgenesis (ORPHA:251510, very frequent)
- KIF7: acrocallosal syndrome (OMIM:200990, occasional)
- SLC30A7: ZIEGLER-HUANG SYNDROME (OMIM:620501, 2/2)
- POR: Congenital adrenal hyperplasia due to cytochrome P450 oxidoreductase deficiency (ORPHA:95699, occasional); Antley-Bixler syndrome with genital anomalies and disordered steroidogenesis (OMIM:201750)
- SEL1L: neurodevelopmental disorder with hypotonia, poor growth, dysmorphic facies, and agammaglobulinemia (OMIM:621068, 2/4)
- POMT1: Congenital muscular dystrophy with intellectual disability (ORPHA:370968, occasional)
- CDH2: agenesis of corpus callosum, cardiac, ocular, and genital syndrome (OMIM:618929, 1/5)
- ALX4: Potocki-Shaffer syndrome (ORPHA:52022, frequent)
- KATNIP: Joubert syndrome 26 (OMIM:616784)
- RNASEH2A: Aicardi-Goutières syndrome (ORPHA:51, occasional)
- INPP4A: neurodevelopmental disorder with growth impairment, quadriparesis, and poor or absent speech (OMIM:621354, 1/1)
- ERCC2: cerebrooculofacioskeletal syndrome 2 (OMIM:610756, 1/1)
- SEMA3A: hypogonadotropic hypogonadism 7 with or without anosmia (OMIM:146110, 1/1); hypogonadotropic hypogonadism 16 with or without anosmia (OMIM:614897); Kallmann syndrome (ORPHA:478, very frequent)
- B9D2: Meckel syndrome, type 10 (OMIM:614175, 1/1)
- ZRSR2: orofaciodigital syndrome 21 (OMIM:301132, 4/6)
- PHF6: Borjeson-Forssman-Lehmann syndrome (OMIM:301900)
- TBC1D32: Alsahan-Harris syndrome (OMIM:621307, 1/1)
- GH1: isolated growth hormone deficiency type IB (OMIM:612781, 3/3)
- KMT2D: Kabuki syndrome 1 (OMIM:147920)
- TWIST2: ablepharon macrostomia syndrome (OMIM:200110, 1/5)
- TREX1: Aicardi-Goutières syndrome (ORPHA:51, occasional)
- FLRT3: hypogonadotropic hypogonadism 7 with or without anosmia (OMIM:146110, 1/1); Kallmann syndrome (ORPHA:478, very frequent)
- DCX: lissencephaly type 1 due to doublecortin gene mutation (OMIM:300067)
- SNORD115-1: Prader-Willi syndrome (OMIM:176270, frequent)
- ATP6V1E1: autosomal recessive cutis laxa type 2C (OMIM:617402, 1/2)
- CYP17A1: 46,XY difference of sex development due to isolated 17,20-lyase deficiency (ORPHA:90796, very frequent); Congenital adrenal hyperplasia due to 17-alpha-hydroxylase deficiency (ORPHA:90793, occasional)
- HESX1: Kallmann syndrome (ORPHA:478, very frequent)

Phenotype: Micropenis
Abnormally small penis. At birth, the normal penis is about 3 cm (stretched length from pubic tubercle to tip of penis) with micropenis less than 2.0-2.5 cm.
Identifier: HP:0000054
Synonyms: Short penis; Small penis
Parent terms: is a Hypoplasia of penis
